# chromosome 16p11.2 deletion syndrome, 593-kb

Organism: Mus musculus
Source: Alliance of Genome Resources disease annotations
Evidence codes: IEA electronic annotation

A chromosomal deletion syndrome characterized by language delay and mild intellectual disability that has material basis in partial deletion of a contiguous 593-kb region of chromosome 16p11.2 (chr16:29.5-30.1 Mb).

Associated genes (36):
- Mapk3 (mitogen-activated protein kinase 3): implicated via orthology, IEA based on rl (Dme)
- Ypel1 (yippee like 1): implicated via orthology, IEA based on Ypel (Dme)
- Coro1b (coronin, actin binding protein 1B): implicated via orthology, IEA based on coro (Dme)
- Ypel3 (yippee like 3): implicated via orthology, IEA based on Ypel (Dme)
- Atxn2l (ataxin 2-like): implicated via orthology, IEA based on Atx2 (Dme)
- Aldob (aldolase B, fructose-bisphosphate): implicated via orthology, IEA based on Aldo (Dme)
- Tnfaip1 (tumor necrosis factor, alpha-induced protein 1 (endothelial)): implicated via orthology, IEA based on CG10465 (Dme)
- Tlcd3a (TLC domain containing 3A): implicated via orthology, IEA based on CG17841 (Dme)
- Aldoart2 (aldolase 1 A, retrogene 2): implicated via orthology, IEA based on Aldo (Dme)
- Rph3a (rabphilin 3A): implicated via orthology, IEA based on Rph (Dme)
- Mapk1 (mitogen-activated protein kinase 1): implicated via orthology, IEA based on rl (Dme)
- Coro6 (coronin 6): implicated via orthology, IEA based on coro (Dme)
- Tbx6 (T-box 6): implicated via orthology, IEA based on Doc3 (Dme)
- Doc2a (double C2, alpha): implicated via orthology, IEA based on Rph (Dme)
- Coro1c (coronin, actin binding protein 1C): implicated via orthology, IEA based on coro (Dme)
- Tlcd3b (TLC domain containing 3B): implicated via orthology, IEA based on CG17841 (Dme)
- Taok1 (TAO kinase 1): implicated via orthology, IEA based on Tao (Dme)
- Kctd10 (potassium channel tetramerisation domain containing 10): implicated via orthology, IEA based on CG10465 (Dme)
- Asph (aspartate-beta-hydroxylase): implicated via orthology, IEA based on Asph (Dme)
- Cdipt (CDP-diacylglycerol--inositol 3-phosphatidyltransferase): implicated via orthology, IEA based on Pis (Dme)
- Kif3b (kinesin family member 3B): implicated via orthology, IEA based on Klp68D (Dme)
- Aldoc (aldolase C, fructose-bisphosphate): implicated via orthology, IEA based on Aldo (Dme)
- Coro1a (coronin, actin binding protein 1A): implicated via orthology, IEA based on coro (Dme)
- Doc2g (double C2, gamma): implicated via orthology, IEA based on Rph (Dme)
- Aldoart1 (aldolase 1 A, retrogene 1): implicated via orthology, IEA based on Aldo (Dme)
- Ypel4 (yippee like 4): implicated via orthology, IEA based on Ypel (Dme)
- Ppp4c (protein phosphatase 4, catalytic subunit): implicated via orthology, IEA based on Pp4-19C (Dme)
- Atxn2 (ataxin 2): implicated via orthology, IEA based on Atx2 (Dme)
- Tufm (Tu translation elongation factor, mitochondrial): implicated via orthology, IEA based on mEFTu1 (Dme)
- Taok3 (TAO kinase 3): implicated via orthology, IEA based on Tao (Dme)
- Doc2b (double C2, beta): implicated via orthology, IEA based on Rph (Dme)
- Aldoa (aldolase A, fructose-bisphosphate): implicated via orthology, IEA based on Aldo (Dme)
- Kif3c (kinesin family member 3C): implicated via orthology, IEA based on Klp68D (Dme)
- Ypel2 (yippee like 2): implicated via orthology, IEA based on Ypel (Dme)
- Taok2 (TAO kinase 2): implicated via orthology, IEA based on Tao (Dme)
- Kctd13 (potassium channel tetramerisation domain containing 13): implicated via orthology, IEA based on CG10465 (Dme)

Identifier: DOID:0070515
Synonyms: 16p11.2 deletion syndrome; Proximal 16p11.2 microdeletion syndrome
Parent terms: is a chromosomal deletion syndrome; is a intellectual disability; is a autistic disorder
